Relations of Homo sapiens PBRM1 in curated interaction databases, through Pathway Commons

PBRM1 interacts with ACER3 (BioGRID) [PMID 33961781]; ACTB (BioGRID/HPRD) [PMID 11078522, 35831314]; ACTL6A (IntAct/BioGRID/HPRD) [PMID 11078522, 11780067, 15985610, 24981860, 35831314]; ADARB1 (BioGRID) [PMID 32433965]; ANP32E (BioGRID) [PMID 33961781]; APEX1 (BioGRID) [PMID 34079125]; APP (BioGRID) [PMID 21832049]; AR (BioGRID) [PMID 33640491, 35785414]; ARID1A (DIP/BioGRID) [PMID 19650111, 22140357, 24981860]; ARID1B (BioGRID) [PMID 24981860]; ARID2 (IntAct/DIP/BioGRID/HPRD) [PMID 15985610, 20130577, 22140357, 24981860, 26344197, 28381560 and 1 more]; ATF1 (BioGRID) [PMID 29884807]; BCL7A (IntAct/BioGRID) [PMID 24981860, 28514442, 33961781]; BCL7C (IntAct/BioGRID) [PMID 24981860, 28514442, 33961781]; BICRA (BioGRID) [PMID 24981860]; BIRC3 (BioGRID) [PMID 30948266]; BRD1 (IntAct/BioGRID) [PMID 27142060]; BRD2 (BioGRID) [PMID 30554943, 31753913]; BRD3 (BioGRID) [PMID 30554943]; BRD4 (BioGRID) [PMID 30554943, 32416067]; BRD7 (DIP/BioGRID) [PMID 20130577, 24981860, 26344197, 30355451, 30940648]; BRD9 (BioGRID) [PMID 24981860]; CALML5 (BioGRID) [PMID 16934469]; CDC20 (BioGRID) [PMID 23443559]; CEACAM7 (BioGRID) [PMID 33961781].
PBRM1 interacts with CENPA (BioGRID) [PMID 34079125]; CHD3 (BioGRID) [PMID 28977666]; CHD4 (BioGRID) [PMID 32744500]; CHD7 (IntAct/DIP/BioGRID) [PMID 20130577]; CHD8 (IntAct) [PMID 25894978]; COIL (BioGRID) [PMID 34079125]; COPS3 (BioGRID) [PMID 26344197]; DDA1 (BioGRID) [PMID 37689310]; DDIT3 (BioGRID) [PMID 30962207]; DNAJA2 (BioGRID) [PMID 35831314]; DOT1L (BioGRID) [PMID 35850772]; DPF1 (BioGRID) [PMID 24981860, 33961781]; DPF2 (BioGRID) [PMID 24981860]; DPF3 (IntAct/BioGRID) [PMID 24981860, 26186194, 28514442, 33961781]; DPPA4 (BioGRID) [PMID 26687479]; E2F6 (BioGRID) [PMID 23082233]; EED (BioGRID) [PMID 24457600]; ELF1 (IntAct/BioGRID) [PMID 35140242]; ELF3 (IntAct/BioGRID) [PMID 35140242]; ELF4 (IntAct/BioGRID) [PMID 35140242]; ELF5 (IntAct/BioGRID) [PMID 35140242]; ELK3 (IntAct/BioGRID) [PMID 35140242]; ESR1 (IntAct/BioGRID) [PMID 31527615]; ESR2 (IntAct/BioGRID) [PMID 21182203, 29509190]; ETS1 (IntAct/BioGRID) [PMID 35140242].
PBRM1 interacts with ETV3 (IntAct/BioGRID) [PMID 35140242]; EZH2 (BioGRID) [PMID 27634302, 28940253]; FDCSP (BioGRID) [PMID 33961781]; FEV (IntAct/BioGRID) [PMID 35140242]; FGFBP1 (BioGRID) [PMID 33961781]; FLI1 (BioGRID) [PMID 30962207]; FOS (IntAct/BioGRID) [PMID 35140242]; FUS (BioGRID) [PMID 29884807]; GATA2 (IntAct/BioGRID) [PMID 35140242]; GATA3 (IntAct/BioGRID) [PMID 35140242]; GTF3C5 (BioGRID) [PMID 22939629, 26344197]; H1-0 (BioGRID) [PMID 35271311]; H1-5 (IntAct/BioGRID) [PMID 30021884]; H2AC20 (BioGRID) [PMID 20368734]; H2AC4 (BioGRID) [PMID 27248496]; H2AC8 (BioGRID) [PMID 27248496]; H2AX (BioGRID) [PMID 28242625]; H2AZ1 (BioGRID) [PMID 28242625, 35271311]; H2BC10 (BioGRID) [PMID 34079125]; H2BC21 (BioGRID) [PMID 20368734, 35271311]; H2BC3 (BioGRID) [PMID 27248496]; H2BC4 (BioGRID) [PMID 34079125]; H2BC6 (BioGRID) [PMID 34079125]; H2BC7 (BioGRID) [PMID 34079125]; H2BC8 (BioGRID) [PMID 34079125].
PBRM1 interacts with H3-3A (BioGRID) [PMID 36089195]; H3-3B (BioGRID) [PMID 36089195]; H3-4 (BioGRID) [PMID 17320048]; H3C1 (IntAct/BioGRID) [PMID 20368734, 25281560, 26527279, 29568061, 34079125, 36089195]; H3C10 (IntAct/BioGRID) [PMID 20368734, 25281560, 26527279, 29568061, 34079125, 36089195]; H3C11 (IntAct/BioGRID) [PMID 20368734, 25281560, 26527279, 29568061, 34079125, 36089195]; H3C12 (IntAct/BioGRID) [PMID 20368734, 25281560, 26527279, 29568061, 34079125, 36089195]; H3C2 (IntAct/BioGRID) [PMID 20368734, 25281560, 26527279, 29568061, 34079125, 36089195]; H3C3 (IntAct/BioGRID) [PMID 20368734, 25281560, 26527279, 29568061, 34079125, 36089195]; H3C4 (IntAct/BioGRID) [PMID 20368734, 25281560, 26527279, 29568061, 34079125, 36089195]; H3C6 (IntAct/BioGRID) [PMID 20368734, 25281560, 26527279, 29568061, 34079125, 36089195]; H3C7 (IntAct/BioGRID) [PMID 20368734, 25281560, 26527279, 29568061, 34079125, 36089195]; H3C8 (IntAct/BioGRID) [PMID 20368734, 25281560, 26527279, 29568061, 34079125, 36089195]; H4C1 (BioGRID) [PMID 20368734, 27248496, 30804502]; H4C11 (BioGRID) [PMID 20368734, 27248496, 30804502]; H4C12 (BioGRID) [PMID 20368734, 27248496, 30804502]; H4C13 (BioGRID) [PMID 20368734, 27248496, 30804502]; H4C14 (BioGRID) [PMID 20368734, 27248496, 30804502]; H4C15 (BioGRID) [PMID 20368734, 27248496, 30804502]; H4C16 (BioGRID) [PMID 20368734, 27248496, 30804502]; H4C2 (BioGRID) [PMID 20368734, 27248496, 30804502]; H4C3 (BioGRID) [PMID 20368734, 27248496, 30804502]; H4C4 (BioGRID) [PMID 20368734, 27248496, 30804502]; H4C5 (BioGRID) [PMID 20368734, 27248496, 30804502]; H4C6 (BioGRID) [PMID 20368734, 27248496, 30804502].
PBRM1 interacts with H4C8 (BioGRID) [PMID 20368734, 27248496, 30804502]; H4C9 (BioGRID) [PMID 20368734, 27248496, 30804502]; HACD2 (BioGRID) [PMID 33961781]; HECW2 (BioGRID) [PMID 24163370]; HMGA1 (BioGRID) [PMID 35271311]; HNF1B (IntAct/BioGRID) [PMID 35140242]; HNF4A (IntAct/BioGRID) [PMID 35140242]; HNRNPCL2 (BioGRID) [PMID 33961781]; IFI16 (BioGRID) [PMID 25693804]; IRF1 (IntAct/BioGRID) [PMID 35140242]; IRF4 (IntAct/BioGRID) [PMID 35140242]; KDM5C (BioGRID) [PMID 30355451]; KLF12 (IntAct/BioGRID) [PMID 35140242]; KLF15 (IntAct/BioGRID) [PMID 35140242]; KLF3 (IntAct/BioGRID) [PMID 35140242]; KLF5 (IntAct/BioGRID) [PMID 35140242]; KLF6 (IntAct/BioGRID) [PMID 35140242]; KLF8 (IntAct/BioGRID) [PMID 35140242]; KLF9 (IntAct/BioGRID) [PMID 35140242]; KPNA1 (BioGRID) [PMID 33961781]; KPNA2 (BioGRID) [PMID 33961781]; LBX1 (HPRD) [PMID 11078522]; LHX1 (IntAct/BioGRID) [PMID 35140242]; LHX2 (IntAct/BioGRID) [PMID 35140242]; LHX3 (IntAct/BioGRID) [PMID 35140242].
PBRM1 interacts with LHX4 (IntAct/BioGRID) [PMID 35140242]; LHX6 (IntAct/BioGRID) [PMID 35140242]; LHX8 (IntAct/BioGRID) [PMID 35140242]; LMO3 (BioGRID) [PMID 33961781]; MACROH2A1 (BioGRID) [PMID 28242625]; MAML1 (IntAct/BioGRID) [PMID 23022380]; MAPT (BioGRID) [PMID 36634849]; MEN1 (BioGRID) [PMID 35850772]; MSH6 (BioGRID) [PMID 35831314]; MTMR10 (BioGRID) [PMID 33961781]; MYC (IntAct/BioGRID) [PMID 35140242]; MYOD1 (IntAct/BioGRID) [PMID 35140242]; NANOG (BioGRID) [PMID 26687479]; NFIX (IntAct/BioGRID) [PMID 35140242]; NFYC (IntAct/BioGRID) [PMID 35140242]; NOTCH1 (IntAct/BioGRID) [PMID 23022380]; NPM1 (BioGRID) [PMID 33961781]; NR2C2 (BioGRID) [PMID 30463901]; NR3C1 (BioGRID) [PMID 31182584]; NUCKS1 (BioGRID) [PMID 35271311]; NUMA1 (BioGRID) [PMID 35271311]; NUP43 (BioGRID) [PMID 37689310]; NUP50 (IntAct/BioGRID) [PMID 26186194, 28514442, 33961781]; OBSL1 (BioGRID) [PMID 24711643]; OR8B8 (BioGRID) [PMID 33961781].
PBRM1 interacts with PARP1 (DIP/BioGRID) [PMID 20130577, 35271311]; PAX6 (IntAct/BioGRID) [PMID 35140242]; PAX8 (IntAct/BioGRID) [PMID 35140242]; PAX9 (IntAct/BioGRID) [PMID 35140242]; PHB1 (IntAct) [PMID 20195357]; PHF10 (IntAct/BioGRID) [PMID 24981860, 35271311]; PHIP (BioGRID) [PMID 29089422]; PLEKHA4 (BioGRID) [PMID 31091453]; POLR1E (BioGRID) [PMID 34079125]; POLR1G (BioGRID) [PMID 34079125]; POU5F1 (BioGRID) [PMID 26687479]; PPARG (IntAct/BioGRID) [PMID 30699358, 35140242]; PRC1 (BioGRID) [PMID 31586073]; PTEN (BioGRID) [PMID 31685992]; PTS (HPRD) [PMID 11591653]; RAF1 (BioGRID) [PMID 36244648]; RANBP1 (BioGRID) [PMID 35271311]; RANGAP1 (BioGRID) [PMID 35831314]; RARA (BioGRID) [PMID 33961781]; RGPD1 (BioGRID) [PMID 33961781]; RGPD2 (BioGRID) [PMID 33961781]; RICTOR (BioGRID) [PMID 35973513]; RMND5A (BioGRID) [PMID 29911972]; RNF4 (BioGRID) [PMID 29180619]; RNF8 (BioGRID) [PMID 35831895].
PBRM1 interacts with RPL10A (BioGRID) [PMID 33961781]; RPL11 (BioGRID) [PMID 33961781]; RPL3 (BioGRID) [PMID 33961781]; RPL37 (BioGRID) [PMID 33961781]; RPLP0 (BioGRID) [PMID 33961781]; RPS16 (BioGRID) [PMID 35271311]; SCARNA22 (BioGRID) [PMID 22751105]; SCHIP1 (IntAct) [PMID 20195357]; SENP3 (BioGRID) [PMID 33961781]; SIRT6 (BioGRID) [PMID 34244565]; SIRT7 (BioGRID) [PMID 22586326]; SMARCA2 (BioGRID/HPRD) [PMID 11078522, 24981860, 31753913]; SMARCA4 (IntAct/DIP/BioGRID/HPRD) [PMID 11078522, 11780067, 12368262, 15985610, 20130577, 22140357 and 8 more]; SMARCAD1 (BioGRID) [PMID 21549307]; SMARCB1 (IntAct/DIP/BioGRID/HPRD) [PMID 11078522, 11780067, 15985610, 20130577, 22140357, 24981860 and 4 more]; SMARCC1 (IntAct/DIP/BioGRID/HPRD) [PMID 11078522, 11780067, 15985610, 19650111, 20130577, 24421395 and 3 more]; SMARCC2 (IntAct/DIP/BioGRID/HPRD) [PMID 11078522, 11780067, 15985610, 19650111, 20130577, 20305087 and 6 more]; SMARCD1 (IntAct/DIP/BioGRID/HPRD) [PMID 11078522, 11780067, 15985610, 20130577, 20305087, 24981860 and 3 more]; SMARCD2 (IntAct/DIP/BioGRID) [PMID 11780067, 20130577, 24981860, 35831314]; SMARCD3 (IntAct/DIP/BioGRID) [PMID 18765789, 20130577, 24981860]; SMARCE1 (IntAct/DIP/BioGRID/HPRD) [PMID 11078522, 11780067, 15985610, 19650111, 20130577, 24981860 and 5 more]; SMC3 (BioGRID) [PMID 31010829]; SNCA (BioGRID) [PMID 36634849]; SNW1 (IntAct) [PMID 20467437]; SOX10 (IntAct/BioGRID) [PMID 35140242].
PBRM1 interacts with SOX15 (IntAct/BioGRID) [PMID 35140242]; SOX17 (IntAct/BioGRID) [PMID 35140242]; SOX2 (IntAct/BioGRID) [PMID 35140242]; SOX4 (IntAct/BioGRID) [PMID 35140242]; SOX7 (IntAct) [PMID 35016035]; SOX9 (IntAct/BioGRID) [PMID 35140242]; SP7 (IntAct/BioGRID) [PMID 35140242]; SPDL1 (BioGRID) [PMID 30258100]; SS18 (BioGRID) [PMID 24981860]; SS18L1 (BioGRID) [PMID 24981860]; SSRP1 (BioGRID) [PMID 35271311]; SSX2 (BioGRID) [PMID 24981860]; SSX2B (BioGRID) [PMID 24981860]; STK11IP (BioGRID) [PMID 24981860]; SUMO2 (BioGRID) [PMID 32786267]; SUZ12 (BioGRID) [PMID 27634302]; SYK (IntAct/BioGRID) [PMID 32707033]; TCHHL1 (BioGRID) [PMID 22939629]; TEAD1 (IntAct/BioGRID) [PMID 35140242]; TIPARP (BioGRID) [PMID 35439318]; TLX1 (IntAct/BioGRID) [PMID 35140242]; TLX2 (IntAct/BioGRID) [PMID 35140242]; TLX3 (IntAct/BioGRID) [PMID 35140242]; TNP2 (BioGRID) [PMID 33961781]; TOP1 (BioGRID) [PMID 35271311].
PBRM1 interacts with TOP2A (BioGRID) [PMID 35271311]; TRIM25 (BioGRID) [PMID 28940253]; TRIM33 (IntAct) [PMID 20603019]; TRIM67 (BioGRID) [PMID 36215168]; UBE3A (BioGRID) [PMID 35368029]; UHRF2 (BioGRID) [PMID 27114453]; USP7 (BioGRID) [PMID 36243803]; VIRMA (BioGRID) [PMID 29507755]; WDR76 (BioGRID) [PMID 27248496, 31353912]; YY1 (IntAct/BioGRID) [PMID 35140242]; ZBTB2 (BioGRID) [PMID 33301849]; ZBTB48 (IntAct/BioGRID) [PMID 28514442]; ZDHHC17 (IntAct/BioGRID) [PMID 24705354]; ZMYND11 (BioGRID) [PMID 35705031]; ZNF330 (BioGRID) [PMID 34079125]; ZNF512B (IntAct/BioGRID) [PMID 15231748]; ZRANB1 (BioGRID) [PMID 35944360].
PBRM1 is in a complex with ACTB (IntAct/CORUM) [PMID 9843504, 9845365, 10884406, 11073988, 11078522, 11790558 and 5 more]; ACTL6A (IntAct/CORUM) [PMID 8895581, 9843504, 9845365, 10884406, 11073988, 11078522 and 8 more]; ACTL6B (IntAct) [PMID 9843504, 9845365, 10884406, 11073988, 11790558, 12620226 and 4 more]; ARID2 (IntAct/CORUM) [PMID 8895581, 9843504, 9845365, 10884406, 11073988, 11078522 and 8 more]; BRD7 (IntAct) [PMID 9843504, 9845365, 10884406, 11073988, 11790558, 12620226 and 4 more]; PHF10 (IntAct) [PMID 9843504, 9845365, 10884406, 11073988, 11790558, 12620226 and 4 more]; SMARCA4 (IntAct/CORUM) [PMID 8895581, 9843504, 9845365, 10884406, 11073988, 11078522 and 8 more]; SMARCB1 (IntAct/CORUM) [PMID 8895581, 9843504, 9845365, 10884406, 11073988, 11078522 and 8 more]; SMARCC1 (IntAct/CORUM) [PMID 8895581, 9843504, 9845365, 10884406, 11073988, 11078522 and 8 more]; SMARCC2 (IntAct/CORUM) [PMID 8895581, 9843504, 9845365, 10884406, 11073988, 11078522 and 8 more]; SMARCD1 (IntAct/CORUM) [PMID 8895581, 9843504, 9845365, 10884406, 11073988, 11078522 and 8 more]; SMARCD2 (IntAct/CORUM) [PMID 9843504, 9845365, 10884406, 11073988, 11780067, 11790558 and 5 more]; SMARCE1 (IntAct/CORUM) [PMID 8895581, 9843504, 9845365, 10884406, 11073988, 11078522 and 8 more].